SVP (AT2G22540) (part 1 of 3)
Arabidopsis thaliana, AGRIS AtRegNet

DAP-seq targets, PMID 27203113 (8015):
AT2G16580, AT4G16162, ATGRIP, BGAL12, AT3G22133, RH39, AT4G07664, SUR1, CYP702A5, SCRL8, CYP88A3, AT1G15620, AT5G61990, AT2G16225, AT4G00975, AT2G18323, AT4G18320, AT3G10580, AT1G17820, AT3G50130, AT3G27210, AT1G79640, PSD1, AT5G21050, AT5G52530,
AT3G29755, AT5G23920, PIP5K3, CS26, AT1G37036, AT5G50190, GLYR2, AT3G23270, AT1G50020, HSP70, AT1G31530, AT1G20870, AT1G09935, AT3G27270, AT1G36210, AT5G32825, FZR2, AT5G07800, BGLU10, AT2G07220, AT4G15590, PYK10, SDHAF2, NAI1, AT4G11400,
NRT2.2, RABG3c, CYP702A1, AT2G41451, SULTR2;1, DCL4, PBD2, AUX1, AT3G60670, HB23, AT1G23100, AT1G75140, AT4G36850, AT2G27670, NF-YA4, UBC26, AT4G28150, AT3G51360, AT3G47510, PAL1, AT4G06752, AT1G25550, AT3G31367, AT1G08610, AT4G22610,
AT5G25451, AT2G40480, HTA2, CBSX3, AT4G06547, AT3G20760, AT1G43200, SARK, AT5G22340, SPL7, AT1G55750, CPK13, AT3G06570, LCR81, AT5G23235, AT2G44730, AT2G15550, AT4G28170, AT5G35910, AT4G05360, PDF1B, TBP1, AT5G26114, ATG6, AT1G57835,
MEF29, AT1G19000, AT5G46600, AT1G66900, DOG1, AT2G34750, TPST, AT3G12150, MEE32, AT4G21250, PEN2, AT4G18660, AT4G17310, NPC5, AT3G50625, AT5G16110, SURF1, AT1G16260, NUDT11, AT5G27340, NADK2, RPS11-BETA, AT4G22960, AT3G61690, AT5G44250,
AT1G62150, AT2G16895, AT1G36130, PFD1, FATB, RLP24, SMZ, MEE59, AT2G29780, AT5G53360, AT2G04680, UMAMIT25, AGL16, AT1G64890, NF-YB10, AT1G49000, AT4G18650, AT1G18700, AT3G44610, MYB115, AT1G66920, PIP2;8, AT5G14330, AT3G60935, TUB4,
AT5G33253, MEF19, AT3G03852, AT4G12760, RABA5a, AT1G09520, AT4G08107, AT2G06775, AT5G57391, AT5G41500, WOL, AT1G05290, AT4G03835, AT1G23390, AT5G50150, AT4G18815, AT1G52155, AT3G53190, AT3G04750, LrgB, AT1G80220, AT4G37530, AT5G38275, KMS2, RPL23AB,
AT2G24440, AT4G13720, TIP4;1, WRKY33, TON1A, AT2G05752, AT4G28085, RPL, AT1G22750, AT2G12905, AT3G02220, AT5G05795, AT5G39532, RAV2, AT4G34920, ILR2, AT4G07740, AT2G47870, AT4G19450, ABCB14, AT3G28220, AT3G58730, AT2G06562, PUM10, MYB69,
AT5G37160, AT3G29736, ERD6, AT2G13910, NF-YB5, AT1G67000, ADNT1, NRPD2A, AT1G31670, AT3G22040, AT1G36240, AT3G29156, AT5G18740, AT1G14910, ATAF2, AT4G30020, PUB9, CNGC18, AT5G66670, AT5G37320, SCPL9, AT4G28000, AT3G09310, CCR1, AT1G36095,
SYP72, AT3G28865, SPP, KIN11, AT1G14455, SGF29b, AT1G71070, AT1G75150, AT1G13195, AT3G29618, AT1G27695, AT1G21010, MEE3, FANCM, PDLP8, AT2G24696, FY, EMB2759, NAC011, AT1G28630, CYCB2;2, AT3G11300, HSFC1, ERF1, AT3G49820,
AT1G60890, CMT1, AT1G22700, AT2G36410, AT1G60010, CAM3, AT1G02420, AT3G30570, MIR832, AT2G10800, AT1G61910, AT1G48190, AT3G10610, SOT12, AT1G80120, AT5G61240, AT1G14755, RHS19, FLA12, AT3G24700, AT3G11180, AT2G42300, AT4G33145, AT2G39400, MYB119,
BOP1, AT4G19530, MAPKKK6, MIR167a, IBH1, MYB33, AT5G37250, COPT2, PYL3, AT2G15420, AT1G53190, AT1G52900, KCS13, ASG4, AT4G13040, ORC6, AT1G30730, AT3G49900, AT3G44950, MYB90, SWEET1, PAP7, AT3G05640, FAB1C, SRC2,
AT1G67855, AT3G11964, ACX6, PDLP2, AT1G28610, CUC3, AGD8, AT1G09660, AT4G17240, LOX1, MAPKKK19, AT3G07820, 5-FCL, XTH33, AT1G01730, CIPK15, AT5G45905, AT1G72270, APK2A, AT4G06646, EDS5, AT1G06810, NAC074, MIR169i, GRP2B,
AT2G13146, MIR169a, AT3G54750, AT4G20220, AT4G20880, AT3G45090, ADF11, AT3G55640, AT3G06520, AT3G06142, AT3G05460, AT1G07300, ADC1, AT5G30495, AT5G56960, AT3G10320, BSL3, SADHU1-2, AT2G19750, HP6, BRCA1, AT1G10280, AT4G06522, AT5G15690, IBS1,
AT5G27700, RIBA2, RS41, AT5G46325, HB-3, AT5G52070, AT3G49744, AT5G57250, AT1G42130, SCRL21, AT5G44600, AT5G40690, SYTA, PC-MYB1, ENODL14, RPT1A, PP2-B1, OASC, AT5G20260, RTFL2, AT1G27350, HSP81-3, RHD6, AT1G60995, PBP1,
TBL24, GAS41, AT1G15490, MEE57, AT2G15292, AT1G35880, AT5G67290, AT3G52920, AT4G08450, AGL97, PUP10, AT5G37170, G2484-1, AT4G27654, FAF1, AT5G51795, AT1G35900, AT1G54440, AFP3, AT5G09890, UFO, AT3G51540, MYB23, AT1G62370, AT2G10537,
AT1G36970, AT3G43060, BGLU16, NAC058, AT2G38950, NRPD1A, AT5G47620, AT2G17920, bZIP4, NGA3, MPK18, AT3G16840, EMB2279, AT4G26582, LDA, AT1G43330, AT1G61780, AT2G35380, OBP3, UMAMIT32, TT1, AT2G40420, AT3G44940, AGL18, AT2G27090,
AT3G28915, TI1, AT1G20816, AT1G63206, AT5G10580, CYP81F3, AT3G05152, MEE62, AT2G15010, NADK3, AT3G62270, AT3G62460, AT2G34580, AT3G19085, AT1G52855, AT5G43870, CPK32, AT5G03870, UGD1, AT5G03830, KOR2, AT2G37435, AT4G15670, GGPS6, MYB25,
AT1G01320, AT2G06140, AT5G49280, ARI9, AT5G22730, LUP1, AT5G32460, AT5G36937, AT4G06489, ASA1, IDD14, AT3G48540, AT3G21660, ACR1, AT1G60380, AT5G05830, PGAZAT, AT3G23650, AT5G38710, AT4G12950, AT5G06278, PPa2, UMAMIT45, NHL3, ADAP,
AT3G44230, SAP7, CYP82C4, AT1G05660, AT3G23850, AT1G17310, AT1G06250, AT1G80890, AT3G05770, FAP3, AT5G17440, AT3G24480, PGM, AT2G44925, AT5G17900, AT1G62085, AT5G61835, AT1G26610, AT2G23870, AT1G14780, RSY3, AT4G13263, AT2G06906, AT5G52882, HSFA3,
AT2G30700, GRP2, AT1G18960, AT1G69543, ATB' BETA, RHD4, AT1G55360, AT2G21460, AT4G10550, AT2G11610, AT5G28920, ZFHD1, ATBRXL2, AT3G50764, AT1G59690, AT5G44270, AT5G53900, AT2G05550, CAMS1, CYP708A2, KCS4, AT2G02620, emb2735, AFH1, GLP9,
CPK29, AT5G67550, MBD1, GC5, AT3G29790, AT2G25320, EMB2001, ALDH11A3, AT1G49420, AT3G24675, AT2G38090, MTM2, AT3G18050, PRP40B, AT5G33280, CPK9, AT5G23750, AT3G02690, AT3G46500, AT2G35730, AT3G43546, RKL1, AT1G80640, AT5G20120, CESA10,
NUDT7, AT1G14650, AT2G47970, AT5G31821, AT5G27967, AT5G67220, RLP3, UXS3, DYL1, AGL12, PSAD-1, AT1G53180, AT4G20820, AT4G14980, AT4G30825, bZIP44, AT5G65030, AT3G44096, AT3G10595, AT5G46640, BETA-OHASE 1, CDT1B, AT4G14740, CLC-C, GC1,
AT3G13180, AT1G69800, PUB43, KAT1, AT1G30473, AT2G35420, AT5G45590, AT3G28840, CRF10, AT5G34828, AT5G27550, PRK, TIM17-1, AT2G45920, AT1G31510, AT1G49370, AT4G38890, AT1G72550, LOG7, AT3G27570, TCP10, PHO1;H1, AT4G36988, AT4G11190, FTA,
AT3G23530, AT2G22220, HA8, AT3G45490, BAM3, AT3G06000, AT5G35495, ASP2, AT3G15604, AT5G28570, AT1G47530, AT2G26240, AT1G52565, AT3G30580, CYP96A14P, FIE, AT3G18330, BGLU22, TT16, FER4, AT5G35535, AT3G25630, XTH1, POLH, AT5G48560,
PUM12, RLP46, AT3G59450, AT1G27040, TPD1, AT2G06296, PAPS1, AT5G42645, ABCC13, AT1G07330, AT3G11420, UGT75B1, AT3G45253, MIR168b, AT2G43890, FSD1, TPS10, GNL2, AT3G13510, AT3G49480, AT1G79980, AT3G30455, UMAMIT17, AT1G46912, 4CL5,
PUM6, AT3G06310, AT5G24313, TPS7, FBH3, CKL2, GH9B12, LIG1, WIN2, STOP1, RR20, AT4G30090, AT1G47460, AT4G21300, AT1G70400, AT2G30560, AT3G17130, SRF6, AT3G10810, AT5G20100, AT4G34400, PKS1, AT4G20830, AT2G03913, AT3G45673,
AT1G28930, IAA31, AT1G51823, NAGS1, UBQ10, AT4G37030, AT4G17370, AGL8, AT5G15420, RKP, AT5G25840, AT2G28510, WAK5, MSBP1, AT2G47350, AT1G56640, ASY2, AT1G52440, NUDT17, YDA, ACA7, AT1G28304, ATE2, AT2G16690, AT2G02870,
PRA7, AT5G20430, AT1G79720, AT1G52347, HB40, AT1G51130, AT1G78310, AT1G12080, AT1G42390, AT4G12405, AT5G32619, BUD2, LBD33, AT5G17040, scpl30, AT3G42200, AT2G43720, AT3G11640, AT5G01750, KAT3, MYB9, AT1G16858, AT1G53600, CENP-C, AT1G47950,
AT2G27775, AT3G07180, UTR2, CRR7, PDF1A, CRK12, TPPH, AT4G05632, ARP5, AT2G44530, PHT4;2, RUS3, SCRL20, MYB107, AT3G61117, AT2G15590, HDG3, AT4G08455, BBX13, ABCG3, AT5G26300, AT1G28640, AT3G12840, UBP22, EDR1,
AT1G75890, DWA2, CYP81D5, AT1G33709, AT1G47540, GH9B18, AT1G77030, AT5G10050, AT3G14220, AT4G13230, AT3G13560, AT4G31830, AT5G26150, EXT4, SULTR3;2, AT1G32570, AT5G64480, AT3G24120, BT2, AT3G15220, AT1G07440, AT3G29690, AT5G38210, AT1G25530, EGY2,
AT2G06040, AT4G08895, AT1G05710, AT5G07810, AT2G38380, AT3G29340, AT2G19010, BSU1, AT3G07090, AT1G55265, AT1G12015, AT4G23895, AT2G23171, AT1G49060, MAP70-2, AT3G49630, ATB' GAMMA, AT5G08540, LCR41, AT1G05720, DCP5, AT4G08520, AT5G65500, AT1G49260, ASP3,
AT1G10890, AT4G34380, AT5G34847, RBP47C', ArRABA1h, AT3G27030, SIEL, AT2G31130, AT1G50380, HAC5, AT3G57280, AT2G21905, AT1G44094, CP1, AT3G15130, TCL2, AT4G06548, AXL, CYCD6;1, AGC1.5, AT5G47660, AT5G22480, MYB36, AT3G28918, AT1G13480,
AT3G52250, GL3, AT5G52552, IQD5, AT2G17600, MTM1, AT1G12000, AT2G38240, CALS1, IAA9, NF-YB11, AHA10, AT3G25805, AT4G05370, TRM25, AT2G16367, AT3G57780, AT3G54060, PPT1, AT4G08275, MTPA1, AT1G54840, AT2G36810, AT5G52660, AT1G77746,
AT5G26912, AT1G77932, AT1G62760, AT1G05270, AT5G17160, MYB53, AT2G04039, AT1G34419, ORP2A, AT2G36470, AT5G46710, RUXF, AT1G16770, AT1G52660, AT1G16270, AT1G01990, AT5G34864, AT1G02710, AT2G21220, AT5G11910, AT5G24710, AT3G60560, AT4G08630, MIR319a, AT5G42620,
AT5G19250, AT5G57200, GPAT7, AT4G00753, AT1G02228, AT4G01355, AGL86, AGP15, ALDH3I1, AT3G51660, AT1G03210, bZIP70, AT2G42030, AT3G03970, AT1G22030, CHLM, AT2G30615, PUP18, IQD3, AT2G14220, AT1G59740, AT1G08800, PLP1, AT5G55660, NRT1.1,
AT1G71810, AGL33, AT5G17280, AT5G15120, AT1G07702, AT5G52430, ARD4, AT1G51355, AT4G13885, AT1G11660, UGT89B1, AT1G77660, AT5G12300, RLP28, AT5G60580, AT3G28157, AT1G30470, AT3G57030, AT1G11700, TBL27, AT3G30690, MOT1, AT5G18200, TRM22, AT2G31560,
AT3G62070, SUVH7, AT3G11000, HB1, AT1G05370, HB-1, VRN1, AT5G40860, AT5G50290, AT5G14510, RR23, HB34, RARE1, APD4, AT1G30814, AT3G21320, AT5G55670, LBD21, ISA3, AT1G17345, AT3G25577, AT1G75770, APY2, AT3G09620, PUB45,
AT1G20740, CORI3, ABCB18, XPO1A, AT2G37070, RD21A, AT4G27620, MYB93, TRM8, AT1G72810, AT1G53800, PHR1, AT2G30020, SWI3B, BI1, AT2G31862, AT3G29440, LUH, AT4G33660, LYK3, AT2G36320, ALDH5F1, AT3G42390, HDG9, PEN3,
AT5G24070, AT1G02965, LAS1, AT5G60530, DAD1, AT2G03420, AT5G55893, AT5G29602, MENG, ANK1, LOS2, AT1G70110, AT5G38565, ABCC12, AT1G30580, AT1G66890, TIM44-2, NGA2, AT1G33970, AT1G61550, AT4G28564, KOB1, PRA1.B4, AT5G10190, AT1G07040,
AT1G15290, AT5G13225, AT2G16930, AT2G16870, AT4G05136, AT2G02060, AT3G44470, AT1G74300, AT4G06700, WRKY30, PEX11B, ETFBETA, AT2G45290, AT2G26500, AT2G10130, AT3G24200, UGT72E3, HAM1, SKdZeta, AT1G36650, AT5G10946, AT4G06608, AT5G13340, AT3G60520, AT4G00880,
AT5G28692, CCB3, AT1G55964, NAP57, AT2G22730, AT5G47980, AT3G10130, AT5G66940, PIF4, HOG1, EXL7, AT2G16290, AT4G18920, AT3G16700, AT1G21835, AT5G04500, AT3G46630, AT5G35605, LPLAT2, AT5G15400, AT3G46960, TGG1, UMAMIT40, AT3G49668, PES1,
AT3G51370, AT1G71250, AT2G31080, AT3G32425, AtkdsA1, AT2G04710, AT1G70220, AT1G02590, OFP18, AT2G24530, CRR6, CYP78A7, CLV1, AT5G11900, DEG3, AT5G37795, AT4G04315, AT2G16380, TPS1, AT1G35430, AGP25, XBAT33, AT3G06070, LCR67, EDA25,
AT1G64540, AT1G29810, AT5G60670, AT1G22200, AT4G08555, AT3G25790, AT4G15545, CESA1, ABCG31, AT4G24050, AT4G15430, AT1G01540, SPS2F, AT1G18191, AT5G39471, AT1G52000, BGAL7, AT5G14440, AT5G26100, AT3G47543, AT5G28060, AT5G02960, CA1, AT1G09880, AT4G06639,
D6PKL1, AT1G76892, AT2G27750, ERD4, AT3G05320, COL5, AT1G26921, AT1G25570, AT5G53880, AT5G45920, AT3G29130, AT1G31355, SAHH2, AT5G28696, AT3G55840, GATL4, AT1G06090, PFN2, PAM68, GIS, CYP86C4, AT1G58110, AT3G58830, IPT8, AT1G23720,
IDD12, AT1G66300, AT5G09370, AT1G55050, AT4G16650, TLP10, ELF7, AT3G50665, AT1G14180, PBCP, AT5G14480, GA3OX2, MPL1, SIP2, AT5G07380, RD22, ATU2AF65A, SYP71, ERL1, AT3G54270, FTRA2, AT3G22580, NHX6, AT2G05760, SUMM2,
AT1G76170, CHR34, AT3G04540, LPP4, AT5G10990, TES, AT3G19515, AT3G43722, PUB8, AT4G08400, AT5G07710, RGF6, B ALPHA, MYB106, ADR1-L1, AT1G65780, AT4G32670, DPD1, emb1129, FIB4, AT1G09330, AT3G50295, bZIP2, IQD25, AT3G02120,
LCR29, AT5G42203, AT2G33320, AT1G20540, AT1G33700, ATCS, AT2G32340, CRK28, AT2G14430, AT4G08034, AT4G32175, AT2G03580, AT3G61290, AT2G28270, ABCC2, AT3G59250, AT3G25727, PER4, SUVR5, AT3G56030, AT1G56630, AT3G08960, AT1G07460, AT5G35353, MKS1,
ACS6, PRP4, AXS2, AT4G25290, AT3G02900, AT3G13340, AT4G16563, AT4G07524, AT1G04970, MDA1, AT1G53430, AT4G31170, AT5G64110, AT5G22470, AT1G70160, AT2G15100, AT1G70870, LOG2, AT5G66860, SDP1, AT1G30550, AT5G55790, TBL10, AT5G11850, YUC1,
AT5G62560, EXO70D3, LAC13, ABCG11, AGB1, AT2G05915, AAE16, CYP97A3, AT1G20823, AT5G27902, NAP1;4, AT4G31050, CPD, MAF3, HBT, MIR171c, IAR3, pPLAIIIbeta, AT5G41130, AT4G14149, AT1G25300, AT1G67900, NDB1, BGLU31, AT5G13400,
AT1G21350, AT5G13825, AT2G33720, AT4G24810, AIL5, AT3G12710, AT5G11080, YUC3, AT5G57710, AT3G53400, TPS3, AT1G35181, AT3G43444, HMGB5, AT2G42640, BRG3, TOPP5, AT2G11210, AT1G43150, RPAC43, AT5G49780, FIB1, TCP12, PFA-DSP5, AT5G26670,
CHX23, GLT1, AT1G41870, AT1G64650, Pol{lambda}, AT1G06420, AT2G01050, APK1A, AT1G60590, GLL22, AT1G73760, AT2G21230, HAM4, TET6, AT1G67120, AT1G34046, AT2G31820, GA2OX2, AT3G32050, NPH4, AT1G32160, AT3G59320, MUG4, SCO2, AT1G72410,
GLR2.7, AT2G19930, AT5G47170, FP6, TRFL7, AGL102, SCRL14, NAT12, AT1G67238, AT3G30712, ATL5, AT3G18360, AT1G10640, BON3, AT1G79510, GAD, AT2G10760, AT5G27395, CYCJ18, OFP15, AT5G22310, AT5G45410, AT1G64572, MYB104, AT3G54940,
AT1G21670, AT4G31430, AT4G34500, AT1G10740, AT5G36090, AT3G57070, AT3G20650, AT3G50050, TMN6, AT2G07310, AT3G51135, AT5G28405, AT1G28447, AT5G43415, AT4G36170, AT4G02450, AT5G55520, AT4G39960, AT2G40770, AT3G11740, AT2G17410, AT5G22530, ATBFRUCT1, AT3G27809, AT5G56260,
AT5G28410, STN8, ATBET12, TTN5, NST-K1, FHL, AT3G14452, AT4G03420, WNK2, AT2G07320, emb1379, AT2G34810, AT1G25370, ARFA1D, AT1G26990, AT4G09780, AT5G01720, AT5G64710, ANL2, AT1G16950, ILR1, AT4G36460, AT3G44093, AT3G60286, CSTF64,
AT5G47160, AT3G14480, AT4G16710, ST4C, MES16, AT2G13520, ESR1, ZFP5, AT5G42765, ASE2, AT3G11960, WRKY38, AT1G21000, AT1G74140, AT5G10310, AT1G67330, DFB, AT5G28300, DOT5, IAMT1, AT3G02250, AT4G06600, MLP-300B, AT1G51290, AT5G35560,
AT3G55665, AT5G31804, AT4G32340, NF-YA8, FDM2, DRM3, AT2G31141, AT4G32342, DCP1, AT1G26580, AT2G01820, AT1G20240, AT2G38370, AT2G01090, BZIP27, AT1G29080, AT1G31772, GATA12, AT5G23110, AT1G60690, AT5G19630, AT5G37475, AT3G07760, AT2G35040, AT1G33550,
AT4G32780, TIC, OTP82, AT4G34170, AT5G52020, AT1G55928, MPK7, ATG8F, ARABIDILLO-1, AT5G27010, PKT4, AT3G21470, FLA11, AT4G15953, YSL2, LSH3, AT2G07110, SARD1, CHX2, ABCA12, EXO70H8, AT3G55070, CIB1, AT3G08530, AT1G33130,
AT1G21590, AT1G34040, AT1G24060, AT2G04135, AT1G29800, AT3G30800, AT4G24973, AT1G48150, NAC102, AT3G20590, AT1G71500, Fes1B, AT3G07440, ACHT5, AT4G36032, AT2G04235, AT2G15360, COX15, AT3G58300, UBC22, AT1G32250, LST8-2, Nek7, AT3G51210, AT4G37570,
AT5G03668, AT1G47610, AT2G35613, AT1G27070, AT3G57890, AT4G22760, AT3G46350, AT5G42010, AT3G17400, AT2G23840, Cand8, AT1G06590, AT4G28240, RLP18, MYB108, AT5G17100, ARV1, DGL, SNL1, OTC, AT3G29570, CYP705A4, AT2G40008, EDA24, AT5G17600,
AT2G36720, AT3G07730, AT5G20885, AT5G62550, AHG1, PPD5, AT3G48790, BKI1, MAM1, AT1G69526, AT5G35810, AMT2, AT3G45800, AT4G08210, DTA2, AT1G16510, ACAT2, ERD15, AT5G66310, AT2G16245, AT5G47260, AT4G14370, CAM4, AT4G03565, AT1G71910,
AT4G36520, LOV1, ATCTH, AT5G26590, SPL2, AT5G06730, AT4G10660, AT2G03935, AT5G19850, FMO, GUS3, AT5G66790, AT1G60310, AT1G10300, NAC100, AT4G16750, CYP86A1, ABCC3, FLS2, LSM3A, AT2G23440, FLA17, P58IPK, LYM1, NAC019,
RR16, GCL2, AT3G07400, AT5G09876, AT3G47940, AT3G29120, AT1G34660, AT1G01725, AT5G61720, AT1G10650, AT2G04570, AT4G06637, AT4G21880, AT5G40800, AT3G30708, NP2, PEPR2, AT1G68570, AT1G27200, PYL12, AT4G02655, POK2, AT5G35580, AT5G39890, ALA1,
AT3G30220, AT1G06500, AT1G46696, AT5G22400, AT2G32450, AT3G14520, AT5G05140, AT1G11810, AT4G31340, AT3G21310, ALDH10A8, CYP705A12, AT2G05540, RSH1, AT1G23070, AT2G24580, AT1G80865, SWC2, UBP9, AT3G44935, PMM, SHB1, AT1G28040, LBD38, AT3G13150,
AT4G22810, AT2G06170, CRF11, AT3G33004, COBL5, AGL46, COX19-2, IDD1, AT3G48820, AT1G11362, AT3G04640, AT3G08660, NET2D, BRH1, AT1G20590, NCED2, GLYI7, CIPK19, AT1G05550, LCR55, AT2G21235, AT4G22265, AT3G44580, AT3G10290, MAP65-2,
RLP9, AT5G66650, AT1G78060, AT2G17110, CRK5, STT3A, EDA12, CLV3, AT1G16670, XIH, AT1G27110, CSLG2, HTR11, AT5G46300, A/N-InvC, AT5G03390, AT1G36110, TBL39, AT1G34480, MTR4, AT1G64710, RBP47C, AT1G50780, PLP4, LURE1.3,
AT1G60110, QUA3, ckl3, ACS, SVB, AT1G61330, ZML1, AGL77, AT5G04520, AT3G62640, AT3G48840, AT4G02340, AT5G30420, AT4G17486, AT3G05500, AT5G24650, WRKY71, AT2G13142, MMZ2, AT1G67626, FMO GS-OX5, ILL3, AT5G38050, AT2G25030, AT2G47550,
CYCD5;1, AT1G25422, VTE5, AT1G34740, AT5G35698, AT2G19300, AT4G00700, CESA4, AT5G39970, AT2G30480, PP5.2, CER3, AT2G30000, PREP1, WPP1, AT1G42530, LCR37, AT5G17360, AT1G34200, AT5G48490, AT3G27950, MEE51, AT3G57470, MIR173, RRP41,
AT1G27520, EFR, KEA4, AT5G55290, TPS04, BSK10, AT5G39490, BZO2H1, Hsp70-2, AT4G37830, AT3G27330, ERF-1, AT2G18600, GNC, AT4G07931, LHCB4.1, AT5G64690, NEF1, UCNL, RVE1, AT5G46820, GATA20, AT2G11630, PHYA, AT1G29160,
AT4G24652, AT5G65240, AT4G17585, AT3G17365, AT3G09040, ZIP4, PAC1, AT1G52320, AT5G12890, AT5G44000, AT5G40570, CYP71B6, AT5G01881, AT4G03380, SIAR1, AT4G03728, AT1G30690, AT1G12160, AT5G05670, AT2G12200, ARF16, AT5G06130, AT3G48208, AT3G05230, AT1G52618,
CW7, IAA14, BGLU6, MIR863, PATL1, AT2G25480, AT5G28643, AT5G66830, AT5G52780, AT3G55870, CYP702A8, AT1G35745, AT1G24030, AT2G10975, AT3G62010, AT3G56540, AT4G06672, AT3G26100, ABCB22, AT3G42540, AT5G04810, PMR5, AT3G50120, AT5G03990, AT5G34867,
CYCB2;3, MMT, AT4G37860, AT1G04360, GOX2, UGT73B5, ATRER1C1, NAC083, TDR1, AT2G33051, AT1G10580, AT3G22961, AT1G30290, AT3G45210, AT3G51320, AT3G14380, AT4G37620, AT4G19550, CLE43, AT2G29970, AT1G36740, AT1G33270, AT2G04700, SIP4, AT1G70680,
AT4G02480, AT1G49960, AT4G08850, AT1G53440, AT1G14970, AT5G55770, GAE6, ERF38, AT5G28892, AT4G02930, AT5G52080, EMB3101, CASP5, AT5G15040, AT1G47655, AT1G26797, AT3G13900, AT5G41110, emb2737, AT2G19160, AT1G20520, AT2G35733, CLE44, AT5G36210, HXK1,
AT1G09460, AT3G56200, AT5G34870, AT4G24430, AT2G31700, AT1G47660, CAL, ABCI21, PMT6, AT3G51120, HGL1, AT2G06980, J11, AT1G05805, AT2G28130, AT3G56160, ACC2, AT2G01990, AT2G39950, AT4G37560, CYP81K1, AT1G26720, AT1G77855, CYCB3;1, GH3.17,
AT3G30320, EXPB4, LAC10, LCR5, AT5G01860, AT1G61430, AT1G11170, TAO1, AT1G14950, AT5G28690, CYP94B2, AT1G78010, AT5G21940, PIRL2, AT3G56220, AT3G26010, ECT1, WRKY8, NIK3, AT4G20210, SK4, AT3G31910, PAB7, AT2G16080, BAM4,
AT2G07550, CIPK9, PDIL1-3, RAD4, AT5G10890, AT2G18890, AT1G12500, AT1G19260, AT3G13670, AT2G02520, AT1G31050, AT3G33187, AT5G27950, AT1G57660, MGP, WAKL1, AT3G48940, AT3G07210, AT5G07360, EFS, AT2G24310, ASG5, HAT22, ELF5, AT4G21213,
AT2G20100, CSDP1, AT5G23340, AT1G43000, MLO11, AT4G03811, AT3G28680, AT1G53541, AT2G03850, CIPK16, 3BETAHSD/D2, AT5G02610, AT2G13550, TTN7, AT4G23500, CRCK1, AT2G11410, AT4G23050, AT4G02750, AT4G31410, AT2G05320, AT1G77620, AT4G06549, PP2-A14, AT4G04547,
GLY2, AT2G42730, AT2G05715, PDF1.5, AT4G03300, CIPK12, AT5G35205, AT4G20030, ACR8, AT5G35339, AT1G03910, AT1G55550, AT2G10617, AT3G10912, AT1G01150, AT3G61930, AT4G21920, AT3G14205, AT4G01030, RHS13, SK32, MSH5, PUM9, AT1G64870, HYP1,
TDP1, MLO2, GLIP4, RGL3, AT3G08520, ABF3, FRS1, HSP18.2, AT3G47230, AT2G04047, D27, FBA8, AT5G29720, AT2G44660, ABCG32, RIP3, FMO GS-OX2, AT3G57580, ACA9, AT2G24735, TUB2, FBS1, ARI5, AT4G31010, AT3G29515,
AT1G23160, NAKR3, TADA, AT3G25850, AT4G13030, AT4G31530, NCS1, UBP26, WSIP2, AT1G20405, SDG11, AT2G36895, AT2G28490, AT5G41590, MTO2, AT1G05790, AT1G36942, AT2G46360, AT5G26080, AGP16, AT2G38100, AT5G60570, AT5G45240, AT5G61300, RHS16,
CCL, AT2G15710, NAC3, NPC4, SK10, PAP29, WRKY58, AT4G00200, HEC3, AT2G46940, GPX3, MBD5, AT2G24285, AT5G45720, SPS2, AT1G13820, FAF3, AT4G32765, AT5G24340, LCR24, EDM2, AT3G46480, AT1G06560, AT5G27880, SSP,
AT5G08770, CSLD5, AT1G27213, CLH2, SGB1, AT2G04280, DXPS3, AT4G30170, MYB94, AT3G20010, AT3G14700, AT5G37870, AT4G39110, AT4G07830, NANA, AT5G55070, EDA2, AT4G06565, AT3G01490, AT5G53775, AT4G21500, AT4G10030, LCBK1, AT5G43200, MYBL2,
WLIM1, TET9, ALMT6, XERICO, AT1G12010, AT1G07220, UMAMIT46, AT3G48460, AT5G12280, UMAMIT10, AT5G60460, AT3G59845, HESO1, AT4G24710, BGLU25, AT1G63220, MIR160a, AT1G35210, AT2G42080, AT4G26980, AT4G29750, AGL96, AT3G21100, AT3G53550, AT5G24000,
TOC34, ARFB1A, AT4G02325, AT1G26900, MYBR1, ECT5, AT3G24465, EMF1, XTH15, scpl20, HB4, RSL2, AT3G29220, AT5G57960, DCL3, AT2G43255, AT3G49270, AT5G07400, AT1G22930, AT2G20030, AT5G03700, CYP59, VPS35C, AT4G26620, AT5G23610,
AT1G47885, AT3G26235, PPX2, AT1G01800, CALS5, APO3, CHX9, AT1G27290, AT1G54890, AT1G61850, CAX7, ABO3, AT5G62720, AT4G35837, CH1, AT5G10750, AT5G36001, AT4G08530, AT5G26810, BAP1, AT1G45231, AT5G38500, KMS1, AT3G08840, MYB120,
AT3G43120, AT1G13000, CLPB2, AT1G61830, AT2G15720, AT3G30335, AT1G74460, AT5G49350, AT1G05450, GLX2-4, AT1G19110, AT3G27390, LARP6c, LCR40, AT3G26820, CLE27, AT2G38800, RD19, MUB1, IDD5, AT4G08263, ATJ1, AT5G64230, PPC2, AT1G76360,
UMAMIT37, AT1G75980, PCFS4, AT5G46295, UGT73B3, PDE320, EXO70B1, AT5G29807, AT5G45973, AT4G16807, AT1G25230, HAT9, AT2G07640, ZFP1, AT3G57120, AT3G07920, AT1G16810, AT4G01330, AT5G49710, CYP702A4P, SEC15A, AT3G33163, AT1G52600, AT4G01516, AT5G03590,
MSR1, AT2G16420, LDL1, FTIP1, KCR2, AT3G01350, FRS7, AT1G12590, ARGOS, AT3G58610, AT5G65445, MP, AT2G43860, AT3G18952, AT3G42256, CSLA14, AT5G50840, AT5G49950, AT5G40490, GTA2, AT5G41250, IND, EXPA15, RTFL7, AT5G65220,
GSTU2, AT2G39560, SGF29a, AT3G50210, AT5G34965, EP1, AT1G35820, AT5G61750, AT5G49334, AT5G46530, AT1G07747, AT3G33293, AT4G14615, emb2411, AT1G49360, AT3G59415, AT1G49940, AT1G08440, BRX-LIKE3, AT5G64735, AT4G36840, CCT, LOS4, AS1, AT2G11010,
AT4G24610, AT1G01440, AT5G46960, SAMC2, AtMT4b, AT4G03010, AT4G12100, AT3G17190, AT5G17720, AT1G03320, AT4G34660, AT3G18560, AT4G24480, AT5G18730, NPQ7, AT3G33169, AT5G19710, AGL21, GATA3, AT1G80020, IAA16, RR13, AT4G09432, COBL11, AT2G34030,
AT1G78040, AT-HSFA5, MIR862, BIA1, AT2G16905, ckl4, AT5G56830, AT5G48060, AT5G38940, MYB26, AT5G51110, AT5G26286, APM1, AT3G22421, PYD4, AT3G21620, CKB1, PHE1, GDI, AT5G23027, AT2G20280, BRL1, MIR399b, AT3G55550, AT3G62950,
AT2G18110, AT3G14340, LBD15, RLP23, RLP53, AT1G15400, RIN4, AT1G25360, AT1G01880, AT2G07290, AT1G76600, AT1G08125, ATL3, AT1G51210, AT1G10180, AT2G11290, KAO2, MAPKKK5, OLEO3, AT1G29660, AT2G01023, ZFP3, AT2G25010, AT5G61445, AT2G37020,
AT4G34290, AT3G15460, AT3G44325, MUG7, AT2G04037, AT4G06688, AT3G56590, AT2G14605, AT3G11580, AT1G61360, AT5G31685, AT4G01090, AT1G27580, AT1G76670, AT4G14240, VPS54, AT3G62710, Tic20-I, APR1, AT5G54400, AT1G70550, AT2G29020, EMB2656, AT1G09665, AT5G56900,
AT1G09550, DREB26, IIL1, SNL2, AT5G11020, AT4G38980, AT5G16200, AT2G11775, AT1G24570, AT2G05518, NCED3, TPR1, PG1, AT3G61660, AT1G36406, bZIP6, PUM8, AT4G12650, AT1G42480, AP1, AT5G13370, AT3G44690, WRKY42, AT1G58050, AT5G21125,
FBH2, AT2G04170, AT3G47836, AT3G02330, AT1G35610, AT1G69520, AT4G19430, QUL1, AT5G47815, RAP2.4, SERK5, AT3G50190, AT1G63920, AT3G29431, MYB102, AT5G51670, AT2G32910, KCS8, AT5G29975, AT3G04545, BIP1, AT5G07160, HA6, AT5G49990, AT5G25170,
AT4G03950, FYPP1, GA1, KINESIN-13A, ASG3, MCM3, MAP70-1, PRP2, AT3G27930, AT5G45310, ILL6, AtATG18a, AT4G16970, AT3G32383, AT3G23480, PTR3, AT5G61950, AT3G12020, AT1G24267, BSK2, AT4G19860, RABG3d, LYK4, AT2G15500, SHD,
LPR1, AT4G31000, SPL15, AT3G02300, GDU3, scpl10, AT1G42410, AT2G15410, AT5G18840, HYL1, AT3G05545, AT3G18450, AT5G35180, AT1G74440, AT3G32112, AT1G77260, AT4G14730, LEJ2, MSRB7, AT1G77820, PAB4, AT4G16840, AT2G36670, IDL2, AT5G36260,
IQD27, JMT, ATG8B, AT1G68820, PGP1, AT5G27900, AT2G27540, SRF2, SEC1B, AT5G60000, AT1G44608, AT3G58590, AT1G71691, AT2G39855, RHA2A, AT3G17640, AT3G03290, CHUP1, CYP81F2, AT1G56210, RALFL12, AT1G47813, AT5G63260, AT5G26220, AT3G20700,
COL9, SHN3, CYP96A2, AT1G74580, PLC1, AT4G32680, GAMT2, AT2G40570, IVD, ERF7, AT5G60010, AT5G55050, AT5G62330, AT1G32930, TOP1BETA, AT1G48095, PP2A-3, AT2G20780, AT5G01075, RMI1, AT1G35400, AT2G24140, RECQSIM, SRO1, PSBP-2,
AT2G23755, AT5G66220, LIS, AT2G05280, AT3G04860, LUP5, AT5G56100, RLP19, BTI2, mtACP2, MIOX4, AT1G51400, AT3G59680, CMT3, AT2G18520, CYTC-2, MSL3, AT2G35430, AT1G30910, AT5G63350, NS2, AT5G06980, PME2, ASG1, MIR169b,
PDCB1, AT3G17090, AT5G60553, RAD51B, ABCG40, AT4G12917, AT1G04430, AT5G17847, AT1G03520, MAB1, AT4G33770, AT3G21940, AT5G35240, ALC, KNAT1, AT3G58950, ADT4, AT3G45410, AT1G28090, GOS12, BRXL4, AT1G33450, AT2G45161, AT4G01880, PP2-A7,
AT5G54720, AT4G10507, AT1G15002, AT2G24030, CKX3, AT3G20705, AT2G15325, AT3G28580, AT3G45530, AT5G60520, AT5G25420, PLDGAMMA2, AT1G12190, LBD23, JOSL, AT3G58193, CYCD4;2, RAP2.7, AT2G10680, AT2G38480, UBC18, AT1G70620, AT2G16710, AT1G43765, AT3G33393,
AT2G15020, GH9B5, AT5G62710, CYCA2;3, SAC3A, AT5G66550, AT4G25890, AT5G17510, AT5G62030, AT3G22520, AT4G02140, CWINV5, AT2G47640, B70, MIR403, AT5G44760, RCAR3, AT1G72820, AT3G43500, AT2G03200, AT5G14120, AT5G08139, AT2G11980, AT2G27240, AT1G18910,
AT1G17430, AT5G28623, UPL4, MNS3, CYP98A9, AT3G30416, AT3G57680, AT5G63120, HCF164, DCL2, AT1G30030, NIP5;1, GBSS1, AT5G22820, AT1G68552, PAP26, RLT2, ABCB15, AT1G67050, AT1G10190, AT5G08270, AT4G28840, PGM2, AT5G28610, AT1G05640,
GHS1, YUC8, DREB2A, IDD4, BTS, AT1G76200, ERF3, MIR397a, AT5G51560, AT1G21380, RLP50, PP2-A8, AT5G63087, AT2G45910, AT4G39140, AL2, AT4G13360, AT4G07336, SS4, AT4G09012, AT1G62320, AT1G56490, EGL3, AT5G49110, AT5G24820,
AT5G60700, AT1G35600, STRS2, AT4G10190, AT1G53710, PUM4, RPS14, MSH2, AT1G64255, AT2G18010, AT1G09150, RTL1, AT2G25280, AT4G31890, AT3G43357, AT5G04210, RBOHB, ABCB19, AT2G17590, KLCR3, AT3G13370, AT4G00280, AT1G69470, AT3G11930, AT5G14140,
MYB48, ARI13, AT2G34370, AO, AT2G39130, AT1G30640, CYP76C3, sks14, AT1G34100, ERF110, AT2G39790, AT3G57450, AT5G61412, AT2G38680, TAS1B, CPC, CYP71B5, AT1G55045, AT5G52055, AT5G28760, AT1G50930, AT2G23808, AT5G44830, AT2G07635, AT1G46624,
PHOS34, SCL30, AT1G79020, AT2G34620, AT1G41930, AT1G47320, CYP76C4, AT5G52550, RGF5, AT3G23310, RGF9, AT3G12760, AT4G25170, ARFD1B, SMB, AT1G35630, AT5G42210, AT5G05990, AT1G12990, AT5G26250, AT5G26262, CRSH, BGLU45, MIR157a, RTL3
